Organism: Homo sapiens
Source: miEAA, GO Annotations indirect mature

microRNAs (124):
hsa-miR-4801, hsa-miR-6817-3p, hsa-miR-8063, hsa-let-7e-5p, hsa-miR-4789-3p, hsa-miR-6888-3p, hsa-miR-4278, hsa-miR-31-5p, hsa-miR-7114-3p, hsa-miR-8485, hsa-miR-505-5p, hsa-let-7f-5p, hsa-miR-5589-3p, hsa-miR-4763-5p, hsa-miR-4457, hsa-miR-6842-3p, hsa-miR-1248, hsa-miR-4768-5p, hsa-miR-3913-5p, hsa-let-7g-5p, hsa-miR-205-5p, hsa-miR-1180-5p, hsa-miR-6762-3p, hsa-miR-564, hsa-miR-4500,
hsa-miR-10b-3p, hsa-miR-6805-5p, hsa-miR-6732-5p, hsa-miR-6809-3p, hsa-miR-3941, hsa-miR-101-3p, hsa-miR-3122, hsa-miR-628-5p, hsa-miR-4279, hsa-miR-125a-5p, hsa-miR-466, hsa-miR-539-3p, hsa-miR-625-5p, hsa-miR-6873-3p, hsa-miR-519d-5p, hsa-miR-296-3p, hsa-miR-4668-5p, hsa-miR-527, hsa-miR-6895-3p, hsa-miR-9-5p, hsa-miR-548c-3p, hsa-miR-375-3p, hsa-miR-6794-5p, hsa-miR-141-3p, hsa-miR-450a-1-3p,
hsa-miR-603, hsa-miR-4300, hsa-miR-504-3p, hsa-miR-485-3p, hsa-miR-6794-3p, hsa-miR-7110-3p, hsa-miR-604, hsa-miR-6827-5p, hsa-let-7a-5p, hsa-miR-6499-3p, hsa-miR-548as-3p, hsa-let-7c-5p, hsa-miR-122-5p, hsa-miR-647, hsa-miR-98-5p, hsa-miR-216a-5p, hsa-miR-124-3p, hsa-miR-4753-3p, hsa-miR-6868-3p, hsa-miR-16-5p, hsa-miR-920, hsa-miR-222-3p, hsa-miR-143-5p, hsa-miR-6090, hsa-miR-1237-3p,
hsa-let-7b-5p, hsa-miR-135a-5p, hsa-miR-223-3p, hsa-miR-5693, hsa-miR-5698, hsa-miR-3135b, hsa-miR-3148, hsa-miR-187-5p, hsa-miR-4330, hsa-miR-4772-3p, hsa-miR-6871-5p, hsa-miR-6894-3p, hsa-miR-362-3p, hsa-miR-891a-3p, hsa-miR-5591-5p, hsa-miR-32-3p, hsa-miR-548v, hsa-miR-6818-3p, hsa-miR-1304-3p, hsa-miR-593-3p, hsa-miR-568, hsa-miR-335-5p, hsa-miR-6726-5p, hsa-miR-4716-3p, hsa-miR-3652,
hsa-miR-5692a, hsa-miR-8080, hsa-miR-4691-5p, hsa-miR-130b-5p, hsa-miR-204-5p, hsa-miR-125b-5p, hsa-miR-4731-3p, hsa-let-7d-5p, hsa-miR-6833-3p, hsa-miR-4639-3p, hsa-miR-6513-5p, hsa-miR-4643, hsa-miR-454-5p, hsa-miR-6792-3p, hsa-miR-329-3p, hsa-miR-4430, hsa-miR-1197, hsa-miR-518a-5p, hsa-miR-3120-5p, hsa-miR-4458, hsa-miR-3662, hsa-miR-195-5p, hsa-let-7i-5p, hsa-miR-221-3p

microRNA set: interleukin-5-mediated signaling pathway (GO:0038043)
